Organism: Homo sapiens
Source: Harmonizome dataset GeneRIF Biological Term Annotations
Set type: biological term
Association: gene-biological term associations from literature-supported statements describing functions of genes
Measurement: association by literature curation

Genes (8):
SPRY2, MET, NFKB1, STAM, EGFR, CBL, RELA, HGS

Gene set: signalspecific
